Organism: Homo sapiens
Source: Harmonizome dataset Sanger Dependency Map Cancer Cell Line Proteomics
Set type: cell line
Association: gene-cell line associations by differential expression of genes across cell lines
Measurement: protein expression by mass spectrometry

Higher abundance (97):
A2M, AACS, ADAM1A, ANXA4, ARFGAP2, ARFIP1, ARHGAP26, ARMC8, BYSL, CAMKK2, CC2D1A, CCPG1, CD320, CHMP4B, CIB1, CIZ1, CLEC11A, CLN5, CLYBL, CNNM3, COG2, COG6, CRIPT, CRLF2, CST3,
CSTB, DIS3, DNAJC3, EFHD2, EPHB2, EXOC4, FOXP4, GLO1, GMDS, GRN, GTF2F1, HBS1L, HIP1R, HSPA5, IGF2BP1, LCN2, LGALS8, LOC100422168, LOC101060177, LOC442389, LRBA, LRCH1, MAP7, MGAT5, MIPEP,
MIS12, MNX1, MPST, MYCBP, MZT2A, NDUFAF5, NT5C3A, NTPCR, NUCB2, NUDT16, NUDT9, OARD1, PACSIN2, PDCD10, PDXDC1, PEF1, PHF23, PKLR, PLCH1, POLR3K, POMT2, PPP1R2, PRSS2, RAP2B, SACM1L,
SEPHS2, SETX, SLC12A2, SLC25A35, SLC29A2, SMG9, SORBS1, SRCAP, STK24, TAF4, TBCC, TMX3, TNS4, TOLLIP, TPT1, TSC22D1, TST, UCHL3, UFM1, USP8, WFS1, ZFAND6

Lower abundance (97):
- TAMM41 (TAM41 mitochondrial translocator assembly and maintenance homolog)
- MPP7 (MAGUK p55 scaffold protein 7)
- HAUS6 (HAUS augmin like complex subunit 6)
- SUPV3L1 (Suv3 like RNA helicase)
- THOC7 (THO complex subunit 7)
- SNAPC4 (small nuclear RNA activating complex polypeptide 4)
- PIP4P1 (phosphatidylinositol-4,5-bisphosphate 4-phosphatase 1)
- RMDN1 (regulator of microtubule dynamics 1)
- PCYOX1 (prenylcysteine oxidase 1)
- HNRNPLL (heterogeneous nuclear ribonucleoprotein L like)
- THOC1 (THO complex subunit 1)
- VAMP7 (vesicle associated membrane protein 7)
- TBL3 (transducin beta like 3)
- NCOA6 (nuclear receptor coactivator 6)
- TMEM43 (transmembrane protein 43)
- SCAMP1 (secretory carrier membrane protein 1)
- CDC40 (cell division cycle 40)
- THRAP3 (thyroid hormone receptor associated protein 3)
- WDR46 (WD repeat domain 46)
- PAXBP1 (PAX3 and PAX7 binding protein 1)
- ABCC4 (ATP binding cassette subfamily C member 4 (PEL blood group))
- WDR75 (WD repeat domain 75)
- DHRS1 (dehydrogenase/reductase 1)
- SLC4A7 (solute carrier family 4 member 7)
- SDHB (succinate dehydrogenase complex iron sulfur subunit B)
- MSK32
- FHOD1 (formin homology 2 domain containing 1)
- NXF1 (nuclear RNA export factor 1)
- MIR513A1 (microRNA 513a-1)
- CLMN (calmin)
- HSDL1 (hydroxysteroid dehydrogenase like 1)
- TIAL1 (TIA1 cytotoxic granule associated RNA binding protein like 1)
- HEMGN (hemogen)
- WDR74 (WD repeat domain 74)
- EPN1 (epsin 1)
- TOP2B (DNA topoisomerase II beta)
- RPL26L1 (ribosomal protein L26 like 1)
- TCEAL4 (transcription elongation factor A like 4)
- POLG (DNA polymerase gamma, catalytic subunit)
- GNL3 (G protein nucleolar 3)
- RBBP6 (RB binding protein 6, ubiquitin ligase)
- CHAMP1 (chromosome alignment maintaining phosphoprotein 1)
- ARIH1 (ariadne RBR E3 ubiquitin protein ligase 1)
- ERGIC2 (ERGIC and golgi 2)
- NOL11 (nucleolar protein 11)
- RSL24D1 (ribosomal L24 domain containing 1)
- SP1 (Sp1 transcription factor)
- NOM1 (nucleolar protein with MIF4G domain 1)
- UIMC1 (ubiquitin interaction motif containing 1)
- SNIP1 (Smad nuclear interacting protein 1)
- RABGGTB (Rab geranylgeranyltransferase subunit beta)
- DBN1 (drebrin 1)
- POGLUT1 (protein O-glucosyltransferase 1)
- SUZ12 (SUZ12 polycomb repressive complex 2 subunit)
- PIGG (phosphatidylinositol glycan anchor biosynthesis class G (EMM blood group))
- HNRNPL (heterogeneous nuclear ribonucleoprotein L)
- KNOP1 (lysine rich nucleolar protein 1)
- NDC1 (NDC1 transmembrane nucleoporin)
- SMCHD1 (structural maintenance of chromosomes flexible hinge domain containing 1)
- SNRNP40 (small nuclear ribonucleoprotein U5 subunit 40)
- AAAS (aladin WD repeat nucleoporin)
- TRMT5 (tRNA methyltransferase 5)
- CAMSAP2 (calmodulin regulated spectrin associated protein family member 2)
- TFB1M (transcription factor B1, mitochondrial)
- BASP1 (brain abundant membrane attached signal protein 1)
- RPF2 (ribosome production factor 2 homolog)
- RAD9A (RAD9 checkpoint clamp component A)
- RPUSD3 (RNA pseudouridine synthase D3)
- DNTTIP2 (deoxynucleotidyltransferase terminal interacting protein 2)
- DHRS7 (dehydrogenase/reductase 7)
- CLK3 (CDC like kinase 3)
- SEC13 (SEC13 homolog, nuclear pore and COPII component)
- NDUFAF1 (NADH:ubiquinone oxidoreductase complex assembly factor 1)
- PCNT (pericentrin)
- GNB1 (G protein subunit beta 1)
- SACK1G (scaffolding CK1 anchoring protein G)
- SNTB2 (syntrophin beta 2)
- RUFY3 (RUN and FYVE domain containing 3)
- GOLGA7 (golgin A7)
- POGZ (pogo transposable element derived with ZNF domain)
- P4HA2 (prolyl 4-hydroxylase subunit alpha 2)
- ILF2 (interleukin enhancer binding factor 2)
- NIP7 (nucleolar pre-rRNA processing protein NIP7)
- TIMM9 (translocase of inner mitochondrial membrane 9)
- QSER1 (glutamine and serine rich 1)
- CPSF4 (cleavage and polyadenylation specific factor 4)
- ACTA1 (actin alpha 1, skeletal muscle)
- RSF1 (remodeling and spacing factor 1)
- GNA11 (G protein subunit alpha 11)
- RTTN (rotatin)
- E2F4 (E2F transcription factor 4)
- P4HA1 (prolyl 4-hydroxylase subunit alpha 1)
- DDX39B (DExD-box helicase 39B)
- POFUT1 (protein O-fucosyltransferase 1)
- CHD3 (chromodomain helicase DNA binding protein 3)
- TOMM22 (translocase of outer mitochondrial membrane 22)
- ALDH6A1 (aldehyde dehydrogenase 6 family member A1)

Gene list: COLO-205
cell line derived from Colorectal Carcinoma Metastasis (Cell Model Passports, SIDM00826)
Link: https://cellmodelpassports.sanger.ac.uk/passports/SIDM00826
